Curated Gene Ontology annotations of one organism
Evidence codes: ISS sequence or structural similarity

cytoskeleton (cellular component, GO:0005856)
- E1A120 (Beta-actin): located in, ISS

dense body (cellular component, GO:0097433)
- E1A120: located in, ISS

focal adhesion (cellular component, GO:0005925)
- E1A120: located in, ISS

plasma membrane (cellular component, GO:0005886)
- E1A120: located in, ISS

Organism: Trachidermus fasciatus
